# mago (mago nashi)

Organism: Drosophila melanogaster
Source: ChIP-Atlas target genes
Method: ChIP-seq peaks within 1 kb of the transcription start site, averaged over public experiments; at most 1,000 genes are listed

Genes ranked by mean peak score (1000):
ORY, mago, Tmtc3, CG31798, CG17544, MCU, Tlk, Rala, Dlg5, CG4970, CG43711, Gnf1, Hsp70Ba, CG12054, ATPsynC, Abd-B, fl(2)d, CG13339, mRpL13, CG10602, Top2, CG10026, Hsp70Bb, nemy, l(3)80Fg,
RpS10a, CG9988, CG10011, Rca1, CG34345, CG16964, CG8861, ec, DIP-iota, inc, CG14795, tau, Men-b, CG6051, Myo31DF, CG6094, CG33494, Vha55, Snx3, CG32196, Tsp42Ee, Tsp42Ed, RpL23, CG13531, ro,
T48, Hsp70Bbb, Unc-115a, CG34253, cib, aqz, Hsp70Bc, Uba1, PhKgamma, Galphaq, CG45086, Task6, UQCR-Q, BTBD9, Atg8a, CG13707, GstS1, CG9380, CG8369, RpL30, Socs36E, CG17681, Mpcp2, CG43246, pan,
lobo, PMCA, Hcf, CG15279, Act42A, RpS15, CG4927, CG15563, RpS11, Tsp96F, SppL, Cul1, CG12159, Mfe2, Lnk, THADA, Hers, CG5674, cpo, CkIIalpha-i3, Abl, CG13896, SK, frtz, twit,
Pomp, CG8927, Secp43, ND-B8, CG9171, MED21, Fas1, Ccdc114, CG33465, Fkbp59, jagn, CG32812, CG42354, CG34299, CG2082, CG5767, CG34005, Galphai, nuf, nan, ecd, CG13806, eEF1alpha1, PolQ, Oseg5,
CG4293, Appl, nolo, CG42662, CG31637, ERp60, cindr, CG13912, COX7AL2, SNF4Agamma, CG42680, CG31021, CG2246, RpL15, CG6621, CG2924, Fis1, CG6040, snRNP-U1-C, gukh, CG8635, nej, CG17883, CG10874, dmpd,
Taf1, alt, CG7655, l(3)psg2, klar, CG11030, Fer3, tun, CG8249, chn, tay, CG10910, tefu, Hsc70-4, Rab26, Pc, EDTP, Teh1, Vha16-1, d4, CG7692, CG1607, Dap160, pths, CG6479,
pita, ics, CG3638, CG31689, Lac, bdg, pkaap, crp, Drat, Cyt-b5, CG6023, Tmem18, Dyb, DUBAI, CG4174, CG13380, lace, mnb, CG6788, CG9902, alph, CG31041, P5cr-2, CG5823, step,
CG1416, CG9992, CG4239, trx, sktl, mthl9, Crtc, Tis11, kz, fs(1)K10, Or63a, CG34025, bam, CG4020, Orc4, Hacd2, CG12849, CG9044, ND-49, Ephrin, CG31998, l(3)73Ah, CG32163, Syn2, Sap-r,
QIL1, Mbs, Diap1, Arl4, raw, Argk2, Paip2, dpr18, Muc30E, CG12395, ND-AGGG, PlexA, vas, solo, TfIIS, Eaf, Sirup, CG7227, beta-PheRS, Yeti, Sar1, Nipped-A, CG6602, pie, Wdfy2,
Cndp2, Tpi, Art4, CG11828, CG31928, snRNP-U1-70K, UQCR-11, Pgant1, PRAS40, CrebB, CG15531, CG11964, MFS3, TM4SF, tzn, CG3698, CG13430, BORCS7, CG6465, RpL38, Lk6, RpL3, CG6693, Sin3A, Amph,
bun, CG30291, gudu, CG5149, Ubi-p63E, Zip102B, RpL17, Rnf11, CG43181, Fib, CG3085, PlexB, l(2)gl, CG34054, mor, Hel89B, Acsl, retm, frj, pico, Nup205, CG7707, Afg3l2, Duba, CG42832,
CG30428, Hydr1, Chd3, CG33062, CG18659, Agpat1, CG6073, tant, Jon65Ai, RpS3A, CG18528, Act5C, CG12567, tko, Pino, bel, CG7509, myo, ey, Larp4B, VhaAC45, Gnptab, Atpalpha, CG33217, eIF4G2,
CG33111, pHCl-1, Dbp80, CG31601, Actn3, RpS17, MTF-1, rdgBbeta, rumi, Usp12-46, TER94, CG7029, Prosap, spg, Apc, Gip, CG3651, csw, CG6282, CG5989, yem, RhoU, Naxe, Ctl2, Polr2F,
cta, Atox1, Crk, e(y)3, Rcd-1, RpL10, rl, Ste12DOR, CG10177, Rho1, CG8414, Mgtor, Bdbt, CG2604, CG14664, CG43844, CheB93b, CG40045, PIG-B, CG32263, CG32262, Dis3, Rrp5, Gem3, CG32061,
Dph2, CG14860, sxc, Reck, CG17490, nrv2, scramb1, CG12075, osy, Spf45, l(2)09851, CG4390, mIF2, Mapmodulin, cno, RpS28a, Mgat2, Axn, Oatp30B, Tfb5, SelT, Rtnl1, CG31917, CG40228, smg,
CG5087, CG14762, Gyf, ND-20, Asator, Etf-QO, Pngl, CG31076, CG31075, beat-Ia, Baldspot, DPCoAC, CG5180, gro, sp3, CG33299, CG41378, mthl1, SNRPG, Plp, Pits, CG14464, mRpL1, CG9626, Irk3,
Rubicon, ana3, CG8839, CG13306, abs, CG14641, goe, Reg-2, RpL5, ASPP, p23, eIF4A, chic, gw, NAT1, Nubpl, RpS3, Rad23, Targ2, Targ1, CG10512, CG42514, kis, Vps50, PIG-A,
pira, Snp, CG13501, lectin-28C, SREBP, Gyc76C, CG42637, CG31816, RpL22, ZnT49B, CG8778, CG17746, Alg-2, gpp, Dmtn, CG18808, JMJD4, rho-6, Mat1, Smyd4-4, SkpB, ix, Ufd1, NaPi-III, CG12384,
Unc-76, CG16903, cic, mus301, Vps11, Setx, hpo, CG15120, CG7156, 14-3-3epsilon, U2af38, Stip1, Ptth, Pph13, mip120, Snap24, CG8478, Clamp, CG42268, Maf1, RpL21, CG7824, N, side-II, CG11360,
CG13917, CG34130, Not3, fal, CG7900, Spf30, CG11601, eIF4B, dx, RpL7A, CG14535, CG9853, CG14647, stwl, CG42788, CG3919, alpha-Cat, CG14451, vtd, l(3)80Fj, CG8675, Rh5, Prip, ifc, CG12024,
Rim2, Nuak, Cul2, Shab, epsilonCOP, KFase, Stlk, Gprk1, CG9304, Sgs3, CG33272, fs(1)N, DAAM, CG12617, pho, CG18508, AGO1, Cnx99A, ena, c11.1, dod, Pde11, CG15160, Grip71, Faf2,
CG30286, SAK, Cdk12, anne, VhaPPA1-1, CG9331, Taf7, EMC1, CG3556, LTV1, His2B:CG33868, His2A:CG33865, His2A:CG33862, His2A:CG33850, His2A:CG33847, His2A:CG33844, His2A:CG33841, His2A:CG33838, His2A:CG33835, His2A:CG33832, CG1354, Sec61alpha, Daxx, cnc, bcd,
alphaTub84B, Tailor, mthl14, E(bx), Noa36, Hrb98DE, Zmynd8, CG3009, CG3040, CG5292, CG42810, IntS3, CG46302, CG40439, CG14692, Klp98A, CSN6, CG9018, ACXD, CycK, CG7879, CG42748, Tmep, Vm32E, CG10321,
ScsbetaA, CG32816, grnd, Ste:CG33247, Ste:CG33237, CG10283, SpdS, Calr, CG11263, CG11608, dre4, Spec2, RpL13A, Dph4, Zip99C, CG34133, mthl10, CG9776, CG14645, Sdc, Sara, CG13692, CG11885, hrm, CG1344,
Atg13, Sxl, mRpL27, RpL27A, CG15435, apolpp, Zyx, galectin, lectin-22C, Su(dx), RpS14a, Dhdds, unk, CG13096, CG2059, CG1677, Ptpa, CG9662, CG15412, mys, fs(1)h, Ehbp1, RpL23A, PAN3, CG32486,
mei-41, TH1, mRpL47, Kdm3, CG8176, CG13284, Lamp1, Sox102F, spi, lds, CG10445, CG6966, HBS1, CG12025, mib1, His2B:CG33910, His2B:CG33902, Ste:CG33243, Ste:CG33239, Ste:CG33236, Su(fu), CG31347, Arp1, kune, Rcc1,
Vps2, Exo84, HisRS, CG6470, Bx, nod, SMC1, Hsp68, mRpL3, Graf, jvl, eff, Yif1, CG6425, RNASEK, Slmap, Naa40, Kul, CG18731, rho-7, IM18, Eglp1, CG8298, CG43209, CG42560,
CG42559, CG10332, mei-S332, Vrp1, Sgt1, CG7465, Tgi, Abp1, msn, RpL8, CG15715, SteXh:CG42398, Svil, Tim23, Eo, RpS23, ThrRS, Patsas, Acsf2, His4:CG33909, His4:CG33905, His4:CG33903, His4:CG33901, His4:CG33889, His4:CG33887,
His4:CG33885, His4:CG33883, His4:CG31611, HP1D3csd, His3:CG33866, His3:CG33863, His3:CG33860, His3:CG33857, His3:CG33854, His3:CG33851, His3:CG33848, His3:CG33845, His3:CG33842, His3:CG33839, His3:CG33836, His3:CG33833, His3:CG33830, His3:CG33827, His3:CG33824, His3:CG33821, His3:CG33818, His3:CG33815, His3:CG33812, His3:CG33809, His3:CG33806,
His3:CG33803, His3:CG31613, Csp, CG11523, Atf-2, ppk29, eEF5, shot, CG8026, CG45085, tyf, Tip60, wap, Usp2, Pi3K68D, Ire1, Mrm2, r, Nemp, Set1, CG2225, CG7565, CG15025, Rcd4, CG13392,
AlaRS, Ufl1, His2B:CG33908, His2B:CG33906, His2B:CG33900, His2B:CG33888, His2B:CG33886, His2B:CG33884, His2B:CG33880, His2B:CG33878, His2B:CG33870, CG1943, l(3)05822, Dlc90F, CG17528, vir, Ice1, lig, CG17977, DJ-1alpha, Not1, Nt5c, CG13893, dup, SRPK,
Gorab, CG5273, Utx, His2B:CG33904, His2B:CG33898, His2B:CG33896, His2B:CG33894, His2B:CG33892, His2B:CG33890, ova, eEF1delta, MED26, BubR1, Sik3, CG42855, gol, Ziz, Obp28a, CG31122, yrt, Ste:CG33246, CG14186, His1:CG33813, His1:CG31617, CG7546,
EndoB, Ugt303B3, Sgt, BicD, sgll, CG2993, Tdg, Pur-alpha, Mur11Da, Lrp4, CycD, Usp39, CG7322, CG18343, CG5877, RpLP2, Egfr, Cyp6a16, CG30289, TfIIEalpha, CG9986, CheB93a, Obp47b, CG7741, mRpS5,
His2B:CG17949, kl-5, Fmr1, CG42395, wts, dj-1beta, msb1l, InR, neur, hyx, CG7747, Atg9, ari-1, CG43229, smash, Syb, Fdx2, CG15012, Atf6, Prosbeta7, CG11076, ATPsynbeta, Nf-YA, Cyp309a1, Srg3,
Bet3, wac, fy, emb, DIP2, CG3548, ATPsynF, Spn88Eb, RpS27A, Mau2, Ip259, CkIIalpha, Glys, scny, CG3626, Pldn, CG14135, Np, Sfmbt, CG5439, CG43925, Gmppb, Ugt316A1, Sfxn2, CG9616,
Vha68-1, mTor, His2A:CG33829, His2A:CG33826, His2A:CG33823, His2A:CG33820, His2A:CG33817, His2A:CG33814, His2A:CG33808, His2A:CG31618, tral, sti, arr, agt, AMPKalpha, sgl, l(2)k10201, Non1, Ste:CG33238, ERR, Atg18a, CG33777, Spn, TfIIA-S, Pli,
CG10395, alpha-Catr, CG16787, RhoGEF2, His1:CG33864, His1:CG33849, His1:CG33846, His1:CG33843, His1:CG33840, His1:CG33837, His1:CG33801, Eh, Ranbp16, Rnb, Drice, Zip89B, CG17486, Syx1A, Drp1, Snoo, CG3107, RalGPS, Cdc27, MSBP, CG15916,
RabGGTa, Polr1H, CG14635, CG6154, Ald1, Nacalpha, GlcAT-S, eIF4E1, RpL32, CG7943, Pglym78, CG11882, Rrp6, CG33332, CG33331, CG2906, CG14764, CG10465, CG30026, CaMKI, stw, scrib, plum, dachs, CheA29a,
msi, r-l, dmrt93B, Mpc1, CG42613, dpr2, vlc, jumu, CG8366, LRR, Coq9, CG30496, CG14990, CG10417, ScpX, CG17597, CG34284, CG14294, 4E-T, dco, Phs, Fign, CG8837, Slip1, CG46466
